Organism: Homo sapiens
Source: ChEA3 tissue library, colon
Content: genes co-expressed with the factor in samples of this tissue

Co-expressed genes (300):
SLC25A48 LRRC69 LCMT2 PCDHGA10 RP11-484L7.1 HEPACAM RP11-217O12.1 ATAD3C GBP1P1 APOOL RNF168 RP11-38O23.4 BTBD7P1 RP11-451G4.2 TBC1D7 OR4A49P SHOX LMOD3 DNMT3A RAB12 RP1-217P22.2 SLITRK5 RP11-583F2.1 CTD-2062F14.2 FGF12
RP11-179A10.2 ANKRD7 RP11-24B13.2 MTCO3P21 C2CD3 PLEKHA3 EML6 RP11-628J14.1 AP003068.18 RP11-358L22.2 SCRG1 SPATA4 UNC45B RP11-597G23.1 ORC6 PATE2 CACNA1A RPS6KA6 NABP1 NR6A1 ZKSCAN3 AMER2 CDK4P1 SCYL3 ASZ1
ANKRD20A8P SLC1A6 PLD5 CLLU1 GLB1L3 ZNF626 ZNF716 LINC02898 CASP14 TCAF2 TRPM8 HSPE1P16 DRC7 AC013470.8 KCNH5 RP11-402K9.1 RBM22P2 CHRNB4 ASB15 ADCY8 SPATA17 CD300LD ZNF493 PRLHR SLC24A2
CTSLP2 CFAP299 GPR137C ANKRD30B PCDHA4 SYT14 DOCK7 RP4-675G8.3 CRB1 FBXO15 TEX35 OPHN1 ABCC9 RP11-536C10.26 XKR5 CNDP1 LRTM3 GRM1 RP11-354K4.1 MCF2L2 GPR26 SFT2D3 RP11-651J20.1 PCDH15 CFAP251
ADIPOR1P1 KIN RP11-809N15.3 TOGARAM2 STK31 PPP5D1P LCLAT1 PRR27 ZNF826P OR4N2 ZNF268 ZFP42 FOXP1 C16orf82 CCL16 ZYG11A RP11-409K15.1 ZNF780A SNTG1 GYG2P1 GRIK2 CDH7 GNRHR2 BSND NXNL2
CFAP206 ZC3H11D AP006285.1 AP006285.2 RPS4XP5 RP11-99A14.1 SPTLC3 YWHAQP5 PCDH9 SOX11 L2HGDH ZNF99 NEK5 KARS1P3 RP1-272E8.1 NANOGNB RP11-163O19.10 SPATA6L ACADL HSP90AB7P TECRL MYO15A MORN3 SRD5A1 TMPRSS11B
RP5-859M6.1 AC063976.7 CCDC169 SULT1C5P ARMC10 ERVW-1 BMPR1B FAM9C TMEM78 TET1P1 OPRM1 SLC19A4P CFAP69 TRIM49C PINLYP ZNF835 CRYBB2P1 LCTL NCALD CNNM2 RP11-526D8.7 GLIPR1L2 SLC7A14 PLA2G4D SLC36A3
AOX3P CCDC144A PGBD2 RP11-93O17.2 RP11-574M7.1 CALM1P2 RP4-682E18.1 PRDM14 CTD-2179L22.1 C12orf60 OR10T1P RP5-1000K24.2 ZNF225 PNLIPRP1 RP11-294O2.1 RP11-462B18.1 GABRG3 RP11-386I23.1 TGM5 CNR2 GRM6 TMEM213 CTD-2206N4.4 CFAP107 HTRA4
LUZP2 RP11-64C12.3 SEC63P2 LIN52 AL365202.1 CYP1A2 RP11-35D5.4 GOLGA8IP CSMD3 MDGA2 KAT7 PDE11A ZNF90P1 LGI1 NTRK3 MGAT4C RAX2 TRAPPC3L RILPL1 FOXI3 AC004159.1 EFCAB6 CGA RP11-444E17.6 ABRA
PDZD7 CPAMD8 ZNF385D CFAP221 KCNA7 RP11-83A24.1 CRPPA AVL9 ADAMTS16 CSMD2 CEP43 AGBL2 GSTT4 SLC7A13 RP11-345J4.1 SEPTIN12 RP11-762H8.2 CACNG8 CYP4F8 CUBNP1 FAM124A GRM7 CACNB4 MRPL40P1 USP8
RP11-624J6.2 ZNF675 OR4A46P ZNF667 CTCFL PLEKHD1 NWD1 SRARP PLEKHA5 LYZL4 PRND FGF13 PGBD4 TCF23 FYB2 STPG2 ADGRD2 ZCWPW2 CISD1P1 SYNE1 TP63 DSCAM TFAP4 ADAM32 SEC14L6
OR11A1 PPM1K AC005281.1 AC026248.1 SLC2A4 RP11-114M5.3 COL19A1 PARP15 GTF2IP7 KIR3DX1 IQCF3 RP11-707M1.1 OR4N3P TCTN1 AL023875.1 RP4-614C10.4 ANKRD18B EFHC1 TMC2 ANKRD30A RP11-484L7.2 EFCAB10 CNBD1 KCNJ15 NIM1K

Transcription factor: NEUROD1 (neuronal differentiation 1)
